Peripapillary chorioretinal atrophy
Homo sapiens, Human Phenotype Ontology gene annotations

Chorioretinal atrophy concentrated around the optic papilla (i.e., the optic nerve head).

Identifier: HP:0007950
Parent terms: is a Chorioretinal atrophy

Genes with this phenotype in their diseases (5):
- CFH (complement factor H): Autosomal dominant drusen (ORPHA:75376, occasional)
- CFI (complement factor I): Autosomal dominant drusen (ORPHA:75376, occasional)
- EFEMP1 (EGF-like fibulin extracellular matrix protein 1): Autosomal dominant drusen (ORPHA:75376, occasional)
- NRL (neural retina leucine zipper): retinitis pigmentosa 27 (OMIM:613750)
- TEAD1 (TEA domain transcription factor 1): helicoid peripapillary chorioretinal degeneration (OMIM:108985)
